Organism: Bos taurus
Source: Gene Ontology annotations
Aspect: biological process
Evidence codes: IBA biological aspect of ancestor; IEA electronic annotation; ISS sequence or structural similarity

Genes annotated directly (3):
- CEP63 (centrosomal protein 63): involved in, IBA
- DEUP1 (deuterosome assembly protein 1): involved in, IBA; IEA
- PLK4 (polo like kinase 4): involved in, ISS

GO term: de novo centriole assembly involved in multi-ciliated epithelial cell differentiation
Centriole assembly in which a centriole arises de novo by a process involving an electron-dense structure known as a deuterosome, rather than by duplication of an existing centriole, and occurring as part of multi-ciliated epithelial cell differentiation.
Identifier: GO:0098535
Synonyms: de novo centriole assembly via deuterosome
Parent terms: is a de novo centriole assembly; part of multi-ciliated epithelial cell differentiation
